Organism: Homo sapiens
Source: Harmonizome dataset PFOCR Pathway Figure Associations 2024
Set type: pathway
Association: protein-pathway associations extracted from figures in published literature
Measurement: association by literature curation

Genes (45):
NEFH ERBB2 PLCB1 TP53 STAT3 BCR CREB1 EGF PPIA EGFR LDHA TTN NF1 AGTR1 MYOD1 NDUFV2 AGT E2F1 NEFL GAST PRL EGR1 RHOA FCAR MYC
CSF1 LEP SP1 ELK1 MCL1 ETS2 FOXO1 TNF IL4 BMP4 FAS RNPC3 TGFB1 NEFM CSF3 SRC AKT1 JUN CEBPA BCL2

Set: PMC2854141__F9
Uncovering Molecular Biomarkers That Correlate Cognitive Decline with the Changes of Hippocampus' Gene Expression Profiles in Alzheimer's Disease (Pathway Figure Optical Character Recognition, )
Study: PMC2854141
Link: https://pfocr.wikipathways.org/figures/PMC2854141__F9.html
